Organism: Macaca mulatta
Source: Gene Ontology annotations
Aspect: biological process
Evidence codes: IBA biological aspect of ancestor; IEA electronic annotation

Genes annotated directly: involved in, IEA (7):
CAPN3, FXR1, HOXA2, LOC695267, SKI, SKIL, SPEG

Genes annotated directly: involved in, IBA (7):
- PDLIM7 (PDZ and LIM domain 7)
- LDB3 (LIM domain binding 3)
- PDLIM3 (PDZ and LIM domain 3)
- PDLIM1 (PDZ and LIM domain 1)
- PDLIM2 (PDZ and LIM domain 2)
- PDLIM4 (PDZ and LIM domain 4)
- PDLIM5 (PDZ and LIM domain 5)

Further genes annotated to more specific terms (215):
MAML1, MYBPH, KY, ZFPM1, DOCK5, FLII, CASQ2, MYLK2, DOCK2, REST, FLNC, ZBTB42, ASB2, HAND1, TNNT3, NKX2-6, MYOM1, SYNE1, IRX3, SCUBE3, FBXO40, MYH14, HINFP, ACTN4, CD9,
HDGFL2, S1PR1, FNDC1, TBX5, ACTN1, MEGF10, ANKRD1, TBX3, CHD2, ERVV-2, LEMD2, RAMP2, KLHL41, MYL2, NEBL, RBPJ, PAX7, MYOM3, TNNC1, ENG, NKX2-5, IGSF22, MYBPC2, PDGFRA, MSC,
RTL1, DLL1, MRTFB, MYL9, TBX18, MRTFA, MYF6, NEURL2, SIK1, SIX4, MYF5, TMEM182, ADGRB3, BMPR1A, BMP2, ADAMTS5, CCNT2, PLEC, CSRP3, PPP3CB, TBXT, CHRNA1, FOXH1, BIN1, ACVR1,
MED1, MYLK, MYOZ1, CHRNB1, FHL1, EDNRA, DAG1, EPAS1, TTN, MYPN, EFEMP2, POPDC2, CNTNAP1, MEF2A, RORA, HES1, MYBPC1, HEY2, TMOD2, TCF7L2, CHRND, SCUBE2, MYH11, MYORG, MYOZ2,
STRA6, ERVFRD-1, NOTCH1, MSTN, MYH6, TBX20, PDGFRB, MYBPC3, LMOD2, FHOD3, COL6A1, MYOD1, SCN11A, FOXL2, CASQ1, VPS54, TCF21, KLHL40, TNNT1, TNNT2, SHOX2, SYNPO2L, MYOG, MAPK12, LMOD3,
SEMA4C, MYOCD, PGM5, TBX2, WNT3A, SMAD7, A0A5F8AMX2, MKX, MYOM2, DMD, ZNHIT1, VRK3, TMOD1, CSRP2, TMOD3, WDR1, TGFB1, SYNPO2, PKP2, MYL11, LRP2, ACTN3, GATA6, POPDC3, CXADR,
DYSF, ERVMER34-1, LMOD1, KDM1A, ACTN2, MYL3, LRRC10, TGFBR1, LOC114676987, NDST1, RB1, RYR1, BMP4, SRF, SIX1, ZNF592, DSP, NOG, PROX1, CD81, F7GPG9, PTGFRN, DISP1, ISL1, PRICKLE1,
SCUBE1, GLMN, ITGB1, BMP10, DUSP29, QKI, IGF1, ASNSD1, DLL4, TGFB2, MESP1, ADAMTS15, APLNR, GREM1, KRT19, NRAP, DDX17, MYMK, ZFPM2, FOXP2, MEF2C, NRG1, SORT1, KDM6B, EDNRB,
MYOF, PLEKHM3, POU4F1, PPP2R3A, DOCK1, ERVV-1, MYOZ3, POPDC1, LRRC66, DES, TMOD4, CFLAR, ALPK2, NPHS1, ACTA1

GO term: muscle structure development
The progression of a muscle structure over time, from its formation to its mature state. Muscle structures are contractile cells, tissues or organs that are found in multicellular organisms.
Identifier: GO:0061061
Parent terms: is a animal gross anatomical part developmental process
Child terms with annotated genes: muscle organ development (96); somatic muscle development (1); muscle cell differentiation (148); myoblast differentiation (20)
